GO term: laminin-311 trimer
Species: Mus musculus
Database: Gene Ontology annotations
Description: A laminin complex composed of alpha3, beta1 and gamma1 polypeptide chains.
Identifier: GO:0005611
Synonyms: laminin-311 complex; laminin-6 complex; laminin-6A complex
Parent terms: is a laminin trimer
Aspect: cellular component
Evidence codes: IEA electronic annotation; TAS traceable author statement

Genes annotated directly (3):
- Lama3 (laminin, alpha 3): part of, TAS PMID:21421915; IEA
- Lamb1 (laminin B1): part of, TAS PMID:21421915; IEA
- Lamc1 (laminin, gamma 1): part of, TAS PMID:21421915; IEA
